Disease: Shortening of all distal phalanges of the fingers
Species: Homo sapiens
Database: DisGeNET, all sources
UMLS: C4021608
Class: Finding

Score 0.1 to 0.3 (40):
AGTR2, CLCN4, DLG3, DMD, ACSL4, GDI1, HCFC1, MECP2, PAK3, RPS6KA3, SYP, TSPAN7, ZNF711, ZNF41, USP9X, ARHGEF6, PIGL, FRMPD4, MED12, MID2, IL1RAPL1, CNKSR2, IQSEC2, FTSJ1, PGAP2,
PIGV, STEEP1, UPF3B, ALG13, PHF6, SLC9A7, PIGO, PIGY, PGAP3, RAB39B, PTCHD1, ARX, PIGW, ZNF81, USP27X
